PD056524
Homo sapiens, Probes & Drugs

Targets (12):
- HPGD (15-hydroxyprostaglandin dehydrogenase): biochemical pActivity 4.45
- L3MBTL1 (L3MBTL histone methyl-lysine binding protein 1): biochemical pActivity 5.5
- CASP1 (caspase 1): biochemical pActivity 4.6
- APEX1 (apurinic/apyrimidinic endodeoxyribonuclease 1): biochemical pActivity 5.15
- HSD17B10 (hydroxysteroid 17-beta dehydrogenase 10): biochemical pActivity 4.5
- IAP: biochemical pActivity 6.25
- FBXO3 (F-box protein 3): biochemical pActivity 4.75
- IMPA1 (inositol monophosphatase 1): biochemical pActivity 5.0
- ALDH1A1 (aldehyde dehydrogenase 1 family member A1): biochemical pActivity 4.65
- ALPG (alkaline phosphatase, germ cell): biochemical pActivity 5.57
- KDM4E (lysine demethylase 4E): biochemical pActivity 4.45
- CASP7 (caspase 7): biochemical pActivity 4.7
